GUCY2F (Homo sapiens): relations recorded in MSigDB transcription factor motif sets

GUCY2F has its expression controlled by CRX; HNF1A; LEF1; NKX2-1; NR1H4; PITX2; RORA.